Organism: Danio rerio
Source: ZFIN single-gene phenotypes, by affected structure or process
Aspect: biological process

Genes whose perturbation gives this phenotype (20):
- atp6ap1b (ATPase H+ transporting accessory protein 1b): (process quality) atp6ap1b<hi112Tg/hi112Tg> ZDB-PUB-991102-1
- atp6v0ca (ATPase H+ transporting V0 subunit ca): (disrupted) atp6v0ca<hi1207Tg/hi1207Tg> ZDB-PUB-020521-9
- atp6v1h (ATPase H+ transporting V1 subunit H): (disrupted) atp6v1h<hi923Tg/hi923Tg> ZDB-PUB-020521-9
- blc: (delayed) blc<ts23/ts23> ZDB-PUB-970210-32; (delayed) blc<th204b/th204b> ZDB-PUB-970210-32; (delayed) blc<ty89/ty89> ZDB-PUB-970210-32
- brk: (disrupted) brk<m452/m452> (AB) ZDB-PUB-970210-31
- cav1 (caveolin 1): (disrupted) WT + MO2-cav1 ZDB-PUB-061227-25
- cdh2 (cadherin 2, type 1, N-cadherin (neuronal)): (disrupted) cdh2<m117/m117> (AB) ZDB-PUB-970210-22
- chm (CHM Rab escort protein): (process quality) chm<ru848/ru848> ZDB-PUB-040216-2
- crb2a (crumbs cell polarity complex component 2a): (disrupted) crb2a<m298/m298> (AB) ZDB-PUB-970210-22; (disrupted) crb2a<m320/m320> (AB) ZDB-PUB-970210-22; (disrupted) crb2a<m98/m98> (AB) ZDB-PUB-970210-22; 1 more
- fad: (disrupted) fad<tm63c/tm63c> ZDB-PUB-061010-4
- obscnb (obscurin, cytoskeletal calmodulin and titin-interacting RhoGEF b): (disrupted) WT + MO3-obscnb + MO4-obscnb ZDB-PUB-091204-19
- pals1a (protein associated with LIN7 1, MAGUK p55 family member a): (disrupted) pals1a<m227/m227> (AB) ZDB-PUB-970210-22; (disrupted) pals1a<m520/m520> (AB) ZDB-PUB-970210-22
- pomt2 (protein-O-mannosyltransferase 2): (disrupted) WT + MO1-pomt2 ZDB-PUB-100518-14
- prkci (protein kinase C, iota): (disrupted) prkci<m129/m129> (AB) ZDB-PUB-970210-22; (disrupted) prkci<m781/m781> (AB) ZDB-PUB-970210-22; (disrupted) prkci<m567/m567> (AB) ZDB-PUB-970210-22
- rpl11 (ribosomal protein L11): (delayed) WT + MO1-rpl11 ZDB-PUB-090112-14
- sbl: (delayed) sbl<to4/to4> ZDB-PUB-970210-32
- slc24a5 (solute carrier family 24 member 5): (disrupted) WT + CRISPR16-slc24a5 + CRISPR17-slc24a5 + CRISPR18-slc24a5 + CRISPR19-slc24a5 ZDB-PUB-210109-25
- snord26: (delayed) WT + MO2-snord26 ZDB-PUB-110920-7; (delayed) WT + MO1-snord26 ZDB-PUB-110920-7
- snord44: (delayed) WT + MO2-snord44 ZDB-PUB-110920-7; (delayed) WT + MO1-snord44 ZDB-PUB-110920-7
- tyr (tyrosinase): (disrupted) WT + CRISPR54-tyr + CRISPR55-tyr + CRISPR56-tyr + CRISPR57-tyr ZDB-PUB-210109-25

Further genes annotated to more specific terms (1):
- bbs4 (Bardet-Biedl syndrome 4)

Phenotype: eye pigmentation
Establishment of a pattern of pigment in the eye of an organism.
Identifier: GO:0048069
Parent terms: is a developmental pigmentation
Child terms with annotated genes: eye pigment metabolic process (1)
